GOBP_PERIPHERAL_NERVOUS_SYSTEM_MYELIN_MAINTENANCE
Homo sapiens, MSigDB 2026.2.Hs, GO biological process

peripheral nervous system myelin maintenance

Exact source: GO:0032287

Members (5):
- PALS1 (protein associated with LIN7 1, MAGUK p55 family member)
- NDRG1 (N-myc downstream regulated 1)
- PRX (periaxin)
- PLEC (plectin)
- SOD1 (superoxide dismutase 1)
